CCR4
Homo sapiens, miEAA, miRTarBase mature

microRNAs (35):
hsa-miR-6864-3p, hsa-miR-665, hsa-miR-378a-5p, hsa-miR-6516-5p, hsa-miR-3681-3p, hsa-miR-25-5p, hsa-miR-6499-3p, hsa-miR-128-3p, hsa-miR-8055, hsa-miR-6744-3p, hsa-miR-6813-3p, hsa-miR-764, hsa-miR-4524a-3p, hsa-miR-4797-5p, hsa-miR-335-5p, hsa-miR-188-3p, hsa-miR-6840-3p, hsa-miR-6790-3p, hsa-miR-3672, hsa-miR-1224-3p, hsa-miR-6778-3p, hsa-miR-6878-3p, hsa-miR-212-5p, hsa-miR-455-3p, hsa-miR-3934-5p,
hsa-miR-4695-5p, hsa-miR-4454, hsa-miR-125a-3p, hsa-miR-6821-3p, hsa-miR-129-5p, hsa-miR-6812-3p, hsa-miR-216a-3p, hsa-miR-4757-5p, hsa-miR-6807-5p, hsa-miR-532-3p
